putrescine biosynthetic process
Xenopus tropicalis, Gene Ontology annotations

The chemical reactions and pathways resulting in the formation of putrescine, 1,4-diaminobutane; putrescine can be synthesized from arginine or ornithine and is the metabolic precursor of spermidine and spermine.

Identifier: GO:0009446
Synonyms: putrescine anabolism; putrescine biosynthesis; putrescine formation; putrescine synthesis
Parent terms: is a polyamine biosynthetic process; is a putrescine metabolic process
Aspect: biological process
Evidence codes: IBA biological aspect of ancestor

Genes annotated directly: involved in, IBA (7):
agmat, agmat.2, azin1, azin2, LOC100498433, LOC100498594, odc1
